Set: ZC3H15 human tf ARCHS4 coexpression
Species: Homo sapiens
Database: Enrichr library ARCHS4 TFs Coexp
Set type: genes whose expression correlates most with the named gene across public RNA-seq samples
Resource: http://amp.pharm.mssm.edu/archs4

Genes (299):
CCT6A, PSMC1P3, H2AZ1, HSPA8P7, RP11-142L4.3, RPS27A, SMC6, STEEP1, GEMIN2, ACTG1P11, SUB1, CACYBP, UFM1, DDX18, HSPD1P1, PSMC1P1, RNMT, COX7A2, RBIS, SF3B3, TBCA, CICP3, OSTC, MRPS18C, TXNDC17,
TIPRL, RP11-33E24.3, NAA15, HSPD1P3, EIF3M, SNRPD2, RPL7, TNFRSF9, PAICS, EIF3D, ACTL6A, PSMA2, PPAT, SRSF10, EFTUD2, AC013410.1, EMG1, RAB3GAP1, NIP7, CUL2, TPRKB, DNAJC2, XRN2, MRTO4, HSPD1P5,
KPNA1, RPL17P49, AC087650.1, PSMA6, AC096582.9, SNIP1, PRDX3, SSB, NHP2, SMC3, BCCIP, LTV1, PPIH, METTL1, CKS1B, DNTTIP2, RANP1, HSPE1P7, LSM6, ZNF280C, CLRN1, FARSB, SSBP1, SUMO2, CTC-487M23.8,
TCP1, SRP14, RRP15, CCT2, LDHB, GPATCH4, CENPN, SEC11A, PARK7, RAN, RPL39L, GPR108, MAD2L1, XRCC5, RP11-452N17.1, TRMT112, MPHOSPH10, POLR2H, EXOSC9, TRMT10C, MRPL39, RPS23, PFDN4, LSM5, ADSL,
GRPEL1, GTF3C6, SAP18, AC022182.2, MRPL16, RSL24D1, POLR1B, GGCT, UBE2V2, TRIM60P14, OLA1, EEF1E1, UTP6, EIF1AX, COPS2, SNRPF, MRPL13, LSM3, TIPIN, SYNCRIP, COX7C, SNRPG, EIF2S1, BAIAP2L2, SNRPA1,
NOP58, AP000436.4, RP11-69M1.3, ZDHHC5, RP3-461F17.3, TPK1, HSPA8P16, EIF5B, METTL5, DDX21, TAF9, GTF2B, ATP5MK, SARNP, PSMC1, PSMA4, WDR43, SERBP1, EBNA1BP2, TIMM23, UQCRH, MRPS21, UQCRB, SEM1, BUB1,
NPM1, PSMB6, BZW1, RRP9, SRP19, G3BP1, DCAF13, MRPL36, RSL1D1, PSAT1P3, DNAJC8, USP31, WDR12, TIMM17A, MRPL3, SRRM1, ICAM2, NRAS, HSPE1, ATP5PB, PSMB2, FAM133B, EEF1GP1, PSMA3, TMEM60,
C11orf58, ABCF2, RIOK1, RPL9, DEPDC1B, CCT5, MRPL33, ATP5PF, CTD-2560C21.1, PAK1IP1, ZNF121, NPM1P36, HNRNPA1P17, RBX1, SNRPD1, PMS2, PTMAP3, GMNN, POMP, AC008074.1, TOMM5, RARS1, RPL5, CTLA4, DLD,
RPL9P32, SF3B6, SUMO1, AC006026.9, NSA2, ACTG1P2, SNRPD3, RP11-449H3.3, ILF2, PDCD5, METAP2, ABCF1, AC064850.4, MPHOSPH6, NIFK, CTD-2244C20.1, RFC1, CEBPZ, BX255923.2, GTPBP4, PSMD14, SNRPB2, PSMB1, POLR1F, RPA3,
CLNS1A, HNRNPA1P56, RLF, LYAR, EIF3E, RP11-747H12.5, HNRNPA1P67, POLR2K, ESF1, RPL21, TOMM6, PPIL1, UTP18, MRPL47, SNRPC, FKBP3, HNRNPDLP2, NFYB, VPS29, BCAT1, DPY30, COPS5, UBE2N, SF3A3, CFAP97,
SLC4A1APP1, EIF1AXP1, ZNF833P, DPM1, RP11-366M4.11, ENY2, PBDC1, PPTC7, SAMD15, RFC3, CDC40, NDUFAF4, DDX46, NOP10, HMGB1P14, MRPL1, NME1, SLIRP, GART, NOP16, HSPD1, ABCE1, BTF3, TRMT11, RPF1,
RPF2, CCT8, PSMA5, HSP90AB1, SMN2, TMA7, HAUS1, RTRAF, PSAT1P1, MRPL32, NDUFS5, HAT1, ZNG1B, SNRPE, PUM3, TATDN1, LDHAL6A, BRIX1, HNRNPDL, TGS1, COX20P2, ZNF430, CICP12, PRPF40A
